exocrine pancreas development
Macaca mulatta, Gene Ontology annotations

The process whose specific outcome is the progression of the exocrine pancreas over time, from its formation to the mature structure. The exocrine pancreas produces and store zymogens of digestive enzymes, such as chymotrypsinogen and trypsinogen in the acinar cells.

Identifier: GO:0031017
Parent terms: is a gland development; part of pancreas development; part of exocrine system development; part of digestive system development
Aspect: biological process
Evidence codes: IEA electronic annotation

Genes annotated directly (1):
- PTF1A (pancreas associated transcription factor 1a): involved in, IEA
